Phenotype: decreased bone trabecula number
Species: Mus musculus
Database: Mouse Genome Informatics, Mammalian Phenotype annotations of single-gene genotypes
Description: decreased number of intersecting plates and spicules in cancellous bone which form a meshwork of intercommunicating spaces filled with blood vessels and marrow; in mature bone, the trabeculae are aligned in parallel with the lines of major compressive or tensile force
Identifier: MP:0010869
Synonyms: reduced bone trabecula number
Parent terms: is a abnormal bone trabecula morphology

Genes whose perturbation gives this phenotype (71):
- Chsy1 (chondroitin sulfate synthase 1): Chsy1<tm1Lex>/Chsy1<tm1Lex>
- Jak1 (Janus kinase 1): Jak1<M1Mhda>/Jak1<+> PMID:23791841
- Notch3 (notch 3): Notch3<em1Ecan>/Notch3<+> PMID:30042232
- Naca (nascent polypeptide-associated complex alpha polypeptide): Naca<tm1.1Star>/Naca<tm1.1Star> PMID:19884350
- Rps6ka3 (ribosomal protein S6 kinase A3): Rps6ka3<tm1.1Kry>/Rps6ka3<tm1.1Kry> PMID:15109498; Rps6ka3<tm1.1Kry>/Y PMID:15109498
- Acbd5 (acyl-Coenzyme A binding domain containing 5): Acbd5<tm1b(EUCOMM)Wtsi>/Acbd5<tm1b(EUCOMM)Wtsi>
- Tmem119 (transmembrane protein 119): Tmem119<tm1Tfur>/Tmem119<tm1Tfur> PMID:22416756
- Gt(ROSA)26Sor (gene trap ROSA 26, Philippe Soriano): Gt(ROSA)26Sor<tm1.2(CAG-PLS3,-GFP)Bwir>/Gt(ROSA)26Sor<+> PMID:30204862
- Fblim1 (filamin binding LIM protein 1): Fblim1<tm1.1Chen>/Fblim1<tm1.1Chen> PMID:22556421
- Eif4e3 (eukaryotic translation initiation factor 4E member 3): Eif4e3<tm1a(KOMP)Wtsi>/Eif4e3<tm1a(KOMP)Wtsi> PMID:24652767
- Idh2 (isocitrate dehydrogenase 2 (NADP+), mitochondrial): Idh2<tm1Jwpk>/Idh2<tm1Jwpk> PMID:29527922
- Lmna (lamin A): Lmna<tm1.1Otin>/Lmna<tm1.1Otin> PMID:22030750
- Ly6a (lymphocyte antigen 6 family member A): Ly6a<tm1Pmf>/Ly6a<tm1Pmf> PMID:12732718
- P3h1 (prolyl 3-hydroxylase 1): P3h1<tm1.1Brle>/P3h1<tm1.1Brle> PMID:24465224
- Cebpb (CCAAT/enhancer binding protein beta): Cebpb<tm1Pfj>/Cebpb<tm1Pfj> PMID:19440205
- Il10 (interleukin 10): Il10<tm1Cgn>/Il10<tm1Cgn> PMID:15362035
- Cnot3 (CCR4-NOT transcription complex, subunit 3): Cnot3<tm1.1Tya>/Cnot3<+> PMID:24550297
- Abhd5 (abhydrolase domain containing 5): Abhd5<tm1a(KOMP)Wtsi>/Abhd5<tm1a(KOMP)Wtsi> PMID:24652767
- Adipoq (adiponectin, C1Q and collagen domain containing): Adipoq<tm1Ish>/Adipoq<tm1Ish> PMID:23684624
- Fbn1 (fibrillin 1): Fbn1<tm2Rmz>/Fbn1<tm2Rmz> PMID:22374917
- Ciita (class II transactivator): Ciita<tm1Wrth>/Ciita<tm1Wrth> PMID:24038328
- Wwox (WW domain-containing oxidoreductase): Wwox<tm1.1Mald>/Wwox<tm1.1Mald> PMID:19936220; Wwox<tm2.1Ria>/Wwox<tm2.1Ria> PMID:23254685
- Smpd3 (sphingomyelin phosphodiesterase 3, neutral): Smpd3<fro>/Smpd3<fro> PMID:8456819
- Twsg1 (twisted gastrulation BMP signaling modulator 1): Twsg1<tm1Ecan>/Twsg1<tm1Ecan> PMID:16934545
- Pls3 (plastin 3 (T-isoform)): Pls3<tm1d(EUCOMM)Wtsi>/Pls3<tm1d(EUCOMM)Wtsi> PMID:30204862; Pls3<tm1d(EUCOMM)Wtsi>/Y PMID:30204862
- Notch2 (notch 2): Notch2<tm1.1Ecan>/Notch2<+> PMID:26627824; Notch2<tm2.2Ecan>/Notch2<+> PMID:28592489; Notch2<tm1.1Hhtg>/Notch2<+> PMID:28856714
- Runx2 (runt related transcription factor 2): Runx2<tm1Hkiy>/Runx2<tm1Hkiy> PMID:25244033
- Cldn18 (claudin 18): Cldn18<tm1Lex>/Cldn18<tm1Lex> PMID:23299504
- Suco (SUN domain containing ossification factor): Suco<Gt(KST050)Byg>/Suco<Gt(KST050)Byg> PMID:20440000
- Ifngr1 (interferon gamma receptor 1): Ifngr1<tm1Agt>/Ifngr1<tm1Agt> PMID:21308779
- Nlrp3 (NLR family, pyrin domain containing 3): Nlrp3<tm3.1Hhf>/Nlrp3<+> PMID:22558291
- Rassf2 (Ras association (RalGDS/AF-6) domain family member 2): Rassf2<tm1Dlim>/Rassf2<tm1Dlim> PMID:22227519
- Ppib (peptidylprolyl isomerase B): Ppib<Gt(RST139)Byg>/Ppib<Gt(RST139)Byg> PMID:24968150
- Ccn3 (cellular communication network factor 3): Ccn3<tm1.1Ecan>/Ccn3<tm1.1Ecan> PMID:19934377
- Cthrc1 (collagen triple helix repeat containing 1): Cthrc1<tm1Haak>/Cthrc1<tm1Haak> PMID:18779865; Cthrc1<tm1.2Suna>/Cthrc1<tm1.2Suna> PMID:23908115
- Galc (galactosylceramidase): Galc<twi>/Galc<twi> PMID:20441793
- Clec2d (C-type lectin domain family 2, member d): Clec2d<tm1.1Mgil>/Clec2d<tm1.1Mgil> PMID:18782774
- Son (Son DNA binding protein): Son<em1.1Bcgen>/Son<+> PMID:38290089
- Itln1 (intelectin 1 (galactofuranose binding)): Itln1<em1Cya>/Itln1<em1Cya> PMID:29619269
- Stim1 (stromal interaction molecule 1): Stim1<tm3Ics>/Stim1<+> PMID:30576443
- hydro: hydro/? PMID:24227694
- Ror2 (receptor tyrosine kinase-like orphan receptor 2): Ror2<tm1Anec>/Ror2<tm1Anec> PMID:18353862
- Bbln (bublin coiled coil protein): Bbln<tm1(KOMP)Wtsi>/Bbln<tm1(KOMP)Wtsi> PMID:32569872
- Gas5 (growth arrest specific 5): Gas5<em1Gpt>/Gas5<+> PMID:33006314
- Mgp (matrix Gla protein): Mgp<tm1Kry>/Mgp<tm1Kry> PMID:23994172
- Col2a1 (collagen, type II, alpha 1): Col2a1<Lpk>/Col2a1<+> PMID:22028304
- Fig4 (FIG4 phosphoinositide 5-phosphatase): Fig4<plt1>/Fig4<plt1> PMID:23623387
- Inpp5d (inositol polyphosphate-5-phosphatase D): Inpp5d<tm1Rkh>/Inpp5d<tm1Rkh> PMID:12161749
- Mcph1 (microcephaly, primary autosomal recessive 1): Mcph1<tm1a(EUCOMM)Wtsi>/Mcph1<tm1a(EUCOMM)Wtsi> PMID:24652767
- Ano5 (anoctamin 5): Ano5<em1Huyi>/Ano5<em1Huyi> PMID:30712070; Ano5<em2Huyi>/Ano5<em2Huyi> PMID:34841576
- Mecom (MDS1 and EVI1 complex locus): Mecom<tm1Aspe>/Mecom<tm1Aspe> PMID:24316420
- Sh3bp2 (SH3-domain binding protein 2): Sh3bp2<tm1Bjro>/Sh3bp2<tm1Bjro> PMID:17218256; Sh3bp2<tm1Bjro>/Sh3bp2<+> PMID:17218256
- Serpinf1 (serine (or cysteine) peptidase inhibitor, clade F, member 1): Serpinf1<tm1Craw>/Serpinf1<tm1Craw> PMID:23413146
- Tnfsf11 (tumor necrosis factor (ligand) superfamily, member 11): Tnfsf11<tm1Ywc>/Tnfsf11<tm1Ywc> PMID:22836362
- Hfe (homeostatic iron regulator): Hfe<tm1Gfn>/Hfe<tm1Gfn> PMID:20976594
- Col1a1 (collagen, type I, alpha 1): Col1a1<M1Jrt>/Col1a1<+> PMID:24443344; Col1a1<M1Jrt>/Col1a1<+> PMID:26277094; Col1a1<em1Nju>/Col1a1<+> PMID:31369917
- Tead3 (TEA domain family member 3): Tead3<tm1a(EUCOMM)Wtsi>/Tead3<tm1a(EUCOMM)Wtsi>
- Terc (telomerase RNA component): Terc<tm1Rdp>/Terc<tm1Rdp> PMID:24626990
- Slc39a14 (solute carrier family 39 (zinc transporter), member 14): Slc39a14<tm1Thir>/Slc39a14<tm1Thir> PMID:21445361
- Xylt1 (xylosyltransferase 1): Xylt1<npo>/Xylt1<npo> PMID:24161523
- Col1a2 (collagen, type I, alpha 2): Col1a2<oim>/Col1a2<oim> PMID:8446583; Col1a2<tm1.1Mcbr>/Col1a2<+> PMID:19594296
- Gna11 (guanine nucleotide binding protein, alpha 11): Gna11<em1Mman>/Gna11<em1Mman> PMID:28194446
- Akr1a1 (aldo-keto reductase family 1, member A1): Akr1a1<Gt(OST222400)Lex>/Akr1a1<Gt(OST222400)Lex> PMID:20410296
- Abcb4 (ATP-binding cassette, sub-family B member 4): Abcb4<tm1Bor>/Abcb4<tm1Bor> PMID:23545228
- Clec11a (C-type lectin domain family 11, member a): Clec11a<em1Sjm>/Clec11a<em1Sjm> PMID:27976999
- Ifitm5 (interferon induced transmembrane protein 5): Ifitm5<tm1Pmof>/Ifitm5<tm1Pmof> PMID:28880886
- Slc39a13 (solute carrier family 39 (metal ion transporter), member 13): Slc39a13<tm1Thir>/Slc39a13<tm1Thir> PMID:18985159
- Zbtb40 (zinc finger and BTB domain containing 40): Zbtb40<em1Clab>/Zbtb40<em1Clab> PMID:32497039
- Fgfr3 (fibroblast growth factor receptor 3): Fgfr3<tm1.1(FGFR3*)Ytc>/Fgfr3<tm1.1(FGFR3*)Ytc> PMID:28230213; Fgfr3<tm1.1(FGFR3*)Ytc>/Fgfr3<+> PMID:28230213; Fgfr3<tm3.1Llm>/Fgfr3<+> PMID:37345656
- Scube2 (signal peptide, CUB domain, EGF-like 2): Scube2<tm1.1Rbya>/Scube2<tm1.1Rbya> PMID:25639508
- Fzd9 (frizzled class receptor 9): Fzd9<tm1Uta>/Fzd9<tm1Uta> PMID:21402791
